Organism: Homo sapiens
Source: DGIdb

Targets (17):
- GABRR2 (gamma-aminobutyric acid type A receptor subunit rho2): TEND, TdgClinicalTrial
- TSPO (translocator protein): TTD
- GABRR3 (gamma-aminobutyric acid type A receptor subunit rho3): TEND, TdgClinicalTrial
- GABRA1 (gamma-aminobutyric acid type A receptor subunit alpha1): TEND, TdgClinicalTrial
- GABRB2 (gamma-aminobutyric acid type A receptor subunit beta2): TEND, TdgClinicalTrial
- GABRA2 (gamma-aminobutyric acid type A receptor subunit alpha2): TEND, TdgClinicalTrial
- GABRA3 (gamma-aminobutyric acid type A receptor subunit alpha3): TEND, TdgClinicalTrial
- GABRA5 (gamma-aminobutyric acid type A receptor subunit alpha5): TEND, TdgClinicalTrial
- GABRG2 (gamma-aminobutyric acid type A receptor subunit gamma2): TEND, TdgClinicalTrial
- GABRR1 (gamma-aminobutyric acid type A receptor subunit rho1): TEND, TdgClinicalTrial
- GABRB1 (gamma-aminobutyric acid type A receptor subunit beta1): TEND, TdgClinicalTrial
- GABRG1 (gamma-aminobutyric acid type A receptor subunit gamma1): TEND, TdgClinicalTrial
- GABRD (gamma-aminobutyric acid type A receptor subunit delta): TEND, TdgClinicalTrial
- GABRG3 (gamma-aminobutyric acid type A receptor subunit gamma3): TEND, TdgClinicalTrial
- GABRP (gamma-aminobutyric acid type A receptor subunit pi): TEND, TdgClinicalTrial
- GABRB3 (gamma-aminobutyric acid type A receptor subunit beta3): TEND, TdgClinicalTrial
- GABRE (gamma-aminobutyric acid type A receptor subunit epsilon): TEND, TdgClinicalTrial

Compound: ADINAZOLAM
